# TFAP2A 35110662 ChIP-Seq HEPM Human Embryo

Organism: Homo sapiens
Source: Enrichr library ChEA 2022
Set type: target genes near binding peaks of a transcription factor in ChIP experiments
Resource: https://maayanlab.cloud/chea3/

Genes (1144):
AADAT, ABHD14A, ABRAXAS1, ABT1, ABTB1, ABTB2, ACACA, ACAP3, ACAT2, ACO1, ACSL3, ACTL6A, ACTN1, ACTR2, ACVR1, ACY1, ACYP2, ADAM10, ADAM19, ADAMTS4, ADAMTS5, ADAR, ADCY9, ADD1, ADORA2B,
ADPRM, AFAP1L2, AFTPH, AGAP3, AGBL5, AGPAT4, AIPL1, AJUBA, AKAP1, AKAP12, AKIRIN2, AKR1A1, ALDH1B1, ALDH3B1, ALDH7A1, ALDH9A1, ALDOA, ALG10, ALMS1, AMOTL2, ANAPC15, ANAPC16, ANKAR, ANKRD1, ANKRD10,
ANKRD11, ANKRD13B, ANKRD36, ANKRD36B, ANKRD50, ANO6, ANTXR2, ANXA6, AOPEP, AP1B1, AP2M1, AP5S1, APEH, APLP2, AQP11, ARAP1, ARHGAP10, ARHGAP22, ARHGEF10L, ARHGEF28, ARID3A, ARID5B, ARL14EP, ARL17A, ARL6IP1,
ARMC10, ARMH3, ARMH4, ARPC4-TTLL3, ARPIN-AP3S2, ARSA, ASB2, ATF4, ATF5, ATF7, ATOH8, ATP1A1, ATP1B3, ATP6V0A1, ATPSCKMT, ATRAID, ATRN, ATXN10, ATXN2, ATXN7L3, AUNIP, AVPI1, B4GALT1, BACH1, BAG3,
BARD1, BAZ2A, BBS4, BCAN, BCAR1, BCAT1, BCAT2, BCKDHA, BCKDHB, BCL2L1, BCL3, BCL9L, BEND6, BHLHE40, BICD1, BRAF, BRCA2, BRD1, BRINP2, BTBD3, BTBD8, BZW2, C1GALT1, CABLES1, CABYR,
CACUL1, CALHM2, CAMKK1, CANX, CAPN2, CAPRIN1, CARD10, CARD19, CARS2, CASP6, CASP9, CAVIN3, CBFB, CCDC14, CCDC169-SOHLH2, CCDC32, CCDC90B, CCND1, CCNG2, CCNL1, CD14, CD164, CD274, CD276, CD320,
CD55, CD59, CDC14A, CDC25B, CDC25C, CDC42BPB, CDC42EP2, CDC7, CDC73, CDCA7, CDCA7L, CDIP1, CENPS-CORT, CEP112, CEP164, CEP250, CEP290, CEP57L1, CEP63, CEP78, CEPT1, CERCAM, CERS6, CFAP410, CFAP61,
CFDP1, CHEK1, CHMP7, CHPT1, CHRAC1, CISD2, CKAP2L, CKS2, CLASP1, CLCN3, CLIC4, CLIP1, CLTB, CNDP2, CNGA4, CNN3, CNNM3, COA4, COL5A1, COL7A1, COPS3, COQ10B, COQ4, COTL1, COXFA4,
CPA4, CPAP, CPNE2, CPSF6, CPT2, CREB3, CREB5, CSGALNACT2, CSMD3, CSNK1E, CSRP1, CST9, CSTF3, CTDP1, CTDSP1, CTDSP2, CTH, CTSA, CUL1, CXCL8, CYP1B1, CYP4V2, DAAM2, DAB2, DAG1,
DBNDD1, DCPS, DCUN1D4, DDAH1, DDHD2, DDX1, DDX17, DDX59, DDX60L, DENND3, DENND4A, DENND4C, DEPDC1B, DET1, DGLUCY, DHCR24, DHX35, DHX8, DIMT1, DISP3, DLC1, DLG4, DLGAP5, DMPK, DNA2,
DNAJA2, DNAJB1, DNAJB2, DNAJB5, DNAL1, DOK1, DPP3, DPYSL2, DSE, DST, DUSP14, DYNLRB1, EBF1, ECE1, ECE2, EEA1, EED, EEF1B2, EFEMP2, EFHD2, EHD1, EHD3, EID2, EIF1B, EIF5,
EMILIN1, EPB41L2, EPS15, EPS8, ERC1, ERCC1, ERGIC1, ESPL1, ETF1, ETFA, ETHE1, ETV6, EVI2B, FAAP20, FADS2, FADS3, FAM107A, FAM3C, FAM47E, FAM76A, FAR2, FARS2, FAS, FAT1, FBXO31,
FBXO32, FBXO36, FBXO4, FER, FERMT2, FETUB, FIBP, FIS1, FKBP15, FLNC, FLYWCH2, FMN2, FMO1, FNDC3A, FNDC3B, FOXF2, FRS3, FSCN1, FUT4, FXN, FZD5, FZD7, FZR1, G6PC3, GALM,
GALNT16, GAPDH, GAPVD1, GAS2L1, GAS2L3, GAS6, GCFC2, GCN1, GCNT1, GEM, GFPT1, GGA1, GHITM, GLI3, GLIPR2, GLS, GMFB, GNB1, GNPNAT1, GOLGA5, GOLIM4, GPC1, GPER1, GPR107, GPR137B,
GPX1, GPX4, GRK6, GSN, GSR, GTF2IRD2, GTF2IRD2B, GUCA2A, GXYLT1, GYG1, GZF1, H4C1, HACE1, HARBI1, HBP1, HBS1L, HCFC2, HDAC1, HDAC4, HEATR5A, HECTD1, HEG1, HEMK1, HES1, HES4,
HFM1, HIBADH, HIBCH, HM13, HMCES, HMCN1, HMGN4, HMOX1, HNRNPA3, HNRNPD, HNRNPH1, HOMEZ, HSCB, HSF2, HSP90AA1, HSPA5, HSPA8, HSPA9, HSPH1, IAH1, ICA1L, ICE1, ID3, IDE, IFI16,
IFRD1, IFT122, IFT38, IFT88, IGF2BP3, IL4I1, INKA1, INTS2, INTS4, INVS, IPO5, IQCJ-SCHIP1, IREB2, IRF1, ISG15, IST1, ITGA5, ITGB2, ITPR2, ITPRIP, ITSN1, IZUMO1, JAK2, JCAD, JMJD4,
JMJD8, JPH2, JUNB, KAT6B, KATNBL1, KCNIP2, KCNK1, KCNMA1, KCNN4, KCNQ5, KCTD1, KCTD10, KCTD11, KCTD15, KCTD3, KCTD7, KEAP1, KIAA0319, KIDINS220, KIF21A, KLC2, KLF11, KLF13, KLF3, KLF7,
KLHL11, KLHL20, KLHL40, KMT2A, KPNA1, KRI1, KRTAP2-1, KRTAP2-4, KRTAP4-8, KYAT3, L3HYPDH, LAMB2, LARP1B, LATS1, LEFTY1, LETMD1, LIFR, LIMS1, LIPT2, LMNA, LMO7, LNX2, LOC728743, LPIN2, LRFN4,
LRRC20, LRRC37A3, LRRC49, LRRC74B, LSM1, LSS, LVRN, MACF1, MAD2L2, MAP3K5, MAP4, MAP4K4, MAPK11, MAPK8, MAPK8IP3, MARCHF4, MARK3, MAST4, MAX, MB, MBD1, MBNL2, MCCC1, MCM2, MCM3,
MCM6, MCM8, MCM9, MDGA1, MDM2, MED10, MED11, MED16, MED24, MED31, MEF2D, MEIG1, METAP1D, METAP2, METTL8, MFAP2, MFAP4, MFSD12, MFSD8, MGAT2, MGAT5B, MIB1, MICAL1, MIDN, MIF,
MKNK1, MLEC, MLLT10, MLYCD, MMAA, MMP2, MOB1A, MON1A, MORC3, MORF4L1, MPI, MRPL34, MRPL44, MRPS24, MSANTD2, MSX1, MT1A, MTFR2, MTHFD2L, MTMR4, MTMR7, MTMR9, MUC1, MVK, MXRA8,
MYC, MYCBP2, MYDGF, MYL10, MYL6B, MYLIP, MYOZ1, MYPN, NAA38, NACC1, NADK2, NAP1L1, NASP, NAV2, NBEA, NBN, NCEH1, NCOR2, NCR3LG1, NDRG2, NDUFAF6, NDUFS6, NDUFV3, NECAB3, NECAP1,
NECTIN3, NEDD8-MDP1, NEIL3, NEMP2, NET1, NF2, NFATC4, NFE2L1, NFIC, NFKB2, NFKBIB, NFU1, NHLRC3, NIFK, NINJ1, NIPAL3, NIPSNAP2, NLGN1, NLRP1, NME6, NME7, NME9, NMI, NOC3L, NPC1,
NPTN, NQO1, NR1D2, NR4A2, NRDC, NREP, NRN1L, NRP1, NRSN2, NSA2, NSD3, NSUN6, NT5DC1, NT5DC3, NUAK1, NUBP2, NUDCD3, NUDT18, NUP42, NXT1, ODC1, OGG1, ORC2, OSBPL5, OTUB1,
OTULINL, OXSR1, P2RY2, P4HA2, P4HTM, PA2G4, PABPC4, PACSIN3, PADI1, PAK2, PAM16, PAN3, PAQR8, PARD3B, PARK7, PARM1, PARP1, PARP4, PATZ1, PBK, PCBP3, PCGF1, PCGF3, PCID2, PCMTD2,
PDCD10, PDCD6, PDE4DIP, PDGFC, PDIA4, PDIA6, PDK1, PDK2, PDXDC1, PEMT, PFKFB3, PFN1, PGAP4, PGBD2, PHACTR4, PHF3, PHKB, PHTF1, PIAS1, PIAS4, PICALM, PIK3R2, PIM3, PIP4K2B, PISD,
PITPNM1, PITRM1, PIWIL2, PKD1L2, PKMYT1, PKP3, PLAU, PLCB4, PLCD4, PLCH1, PLD2, PLEKHA3, PLEKHA5, PLEKHG2, PLEKHG5, PLEKHM1, PLK3, PLOD2, PLSCR4, PLXNA2, PLXND1, PNPLA6, PNRC1, POC5, POFUT3,
POGZ, POLE, POLR1E, PPIA, PPM1D, PPM1M, PPP1R12C, PPP1R15B, PPP1R3C, PPP2R1B, PPP4R3A, PPP6R2, PRDM11, PRDM8, PRELID2, PRIM2, PRKAB2, PRPSAP1, PRPSAP2, PRRT2, PRSS53, PRTFDC1, PRUNE2, PRX, PSD3,
PSEN2, PSMD12, PTGS2, PTMA, PTP4A2, PTPA, PYROXD2, PYURF, R3HCC1L, R3HDM1, R3HDM2, RAB10, RAB11FIP5, RAB3B, RAB7A, RABEP1, RABEPK, RAD18, RAD51D, RAD52, RALB, RANBP17, RANBP3, RANBP9, RARA,
RARG, RASSF1, RASSF3, RBFOX2, RBM22, RBM28, RBPJ, RESF1, RETREG3, REV3L, REXO1, RFC1, RFK, RGMB, RHBDF1, RHCE, RHOBTB2, RHOC, RIC8B, RIN1, RIPOR1, RNASEH2C, RNF103, RNF112, RNF139,
RNF14, RNF168, RNF220, RNF31, RNF32, ROCK1, RPIA, RPP25L, RPS16, RPS27L, RPS6KA4, RRAD, RRAS, RRM2, RRM2B, RSRP1, RTN4, RTP3, RUNX1, RUSC2, S100A11, S100A13, S100A16, S100A6, S100PBP,
SAE1, SAMD8, SAMTOR, SBNO1, SCAF8, SCARB2, SCD, SCOC, SDC4, SEC14L2, SEC22C, SEMA3B, SEMA4F, SEMA6C, SERBP1, SERGEF, SERPINE1, SERPINE2, SERTAD3, SERTAD4, SETBP1, SETD9, SF3B2, SFXN4, SGF29,
SGK1, SGK3, SH2D4A, SH2D6, SH3BP4, SH3RF1, SHCBP1, SHLD2, SHMT2, SIRT6, SIVA1, SIX2, SKA2, SLC11A2, SLC14A2, SLC16A4, SLC1A4, SLC22A4, SLC25A28, SLC25A35, SLC25A36, SLC25A42, SLC26A2, SLC2A11, SLC35A1,
SLC35A5, SLC35B3, SLC35D1, SLC35E2B, SLC38A9, SLC39A1, SLC39A14, SLC3A2, SLC66A3, SLC7A2, SLCO4A1, SLFN12, SLMAP, SLX1A, SMAD6, SMARCA2, SMARCB1, SMC3, SMCR8, SMG9, SMIM10L1, SMPD1, SMPDL3A, SMYD2, SNAPC3,
SNRPB2, SNX14, SNX19, SNX24, SNX3, SNX5, SOCS1, SOS2, SOX12, SOX15, SOX6, SP3, SPAG4, SPAG7, SPART, SPATA12, SPECC1, SPEG, SPIDR, SPIRE1, SPOP, SPRED2, SPRY2, SPRY4, SPRYD4,
SPSB2, SPX, SREBF1, SRF, SRSF1, SRSF4, SRSF9, SS18L2, SSH2, SSX2IP, ST6GALNAC4, ST7, STARD13, STARD4, STC2, STK10, STK25, STK36, STMN1, STOM, STRADB, STRIP2, STT3B, STX16, SUFU,
SUGT1, SUMO3, SUPT16H, SWSAP1, SYDE2, SYNC, SYNE2, SYNPO, SYT7, SZRD1, TACC2, TADA1, TAGLN2, TARBP2, TATDN2, TBC1D1, TBC1D17, TBC1D4, TBCC, TBL1XR1, TBP, TBX2, TCAF1, TCAIM, TCF7L1,
TDRD7, TEAD1, TEAD2, TEAD3, TEC, TENT2, TENT4B, TENT5A, TERF1, TFAM, TFRC, TGFB1, TGIF1, TGIF2, THAP12, THEM4, THOC5, THTPA, THYN1, TIAL1, TICAM2, TMBIM1, TMEM14A, TMEM170A, TMEM191C,
TMEM200A, TMEM200B, TMEM222, TMEM237, TMEM239, TMEM267, TMEM35B, TMEM63B, TMEM68, TMEM8B, TMEM9, TMEM91, TNC, TNFRSF10B, TNFRSF1A, TNIP1, TNRC18, TNS1, TOB2, TOMM70, TOP2A, TOR3A, TPK1, TPM2, TRAPPC3,
TRAPPC3L, TRAPPC4, TRIB1, TRIM16, TRIM36, TRIM37, TRIM41, TRIM45, TRIM56, TRIM59, TRIQK, TRMT11, TRMT1L, TSC22D1, TSC22D2, TSFM, TSG101, TSHZ3, TSLIG3B, TSPAN3, TSPAN4, TTC17, TTC21B, TTC7A, TTC8,
TTYH3, TUB, TUBB3, TUBB4B, TUFM, TUSC3, TXNRD1, TYSND1, UBALD1, UBE2B, UBE2E3, UBE2M, UBE2V1, UBR2, UBTF, UBXN2A, UEVLD, UFD1, UFL1, UNC45A, UPF3A, USP13, USP33, USP36, UST,
UTP18, UTRN, UTS2B, VDAC1, VEGFA, VGLL4, VPS26C, VSIG10, VSNL1, WASHC4, WBP4, WDR31, WDR54, WDR6, WDR74, WDR75, WDSUB1, WEE1, WNT10B, WSB2, WTAP, WWC1, XYLT1, YARS1, YBX2,
YOD1, YWHAH, YWHAZ, ZBED11, ZBTB18, ZBTB26, ZBTB40, ZBTB47, ZBTB7B, ZBTB8A, ZC3H10, ZC3H15, ZCCHC14, ZCCHC3, ZCWPW2, ZDHHC17, ZDHHC7, ZEB2, ZFAND4, ZFAND5, ZFP36L1, ZFP64, ZGRF1, ZHX1, ZHX3,
ZKSCAN2, ZMYND8, ZNF155, ZNF181, ZNF221, ZNF25, ZNF268, ZNF280B, ZNF282, ZNF302, ZNF318, ZNF331, ZNF334, ZNF335, ZNF337, ZNF426, ZNF428, ZNF438, ZNF445, ZNF507, ZNF511, ZNF526, ZNF563, ZNF569, ZNF573,
ZNF580, ZNF583, ZNF585B, ZNF638, ZNF639, ZNF641, ZNF653, ZNF689, ZNF701, ZNF766, ZNF774, ZNF775, ZNF783, ZNF790, ZSCAN2, ZSCAN25, ZSWIM8, ZYX, ZZZ3

Study: PMID:35110662
